Pathway: Eumelanin Biosynthesis
Species: Rattus norvegicus
Database: SMPDB, Enrichment Map gene sets
Identifier: SMP0121124
Note: members projected from human orthologs

Genes (2):
- Tyr (tyrosinase)
- Dct (dopachrome tautomerase)
